Organism: Homo sapiens
Source: Gene Ontology annotations
Aspect: molecular function
Evidence codes: IDA direct assay; IEA electronic annotation; TAS traceable author statement

Genes annotated directly (1):
- GLO1 (glyoxalase I): enables, IDA PMID:11489834; IDA PMID:20454679; IDA PMID:23122816; TAS PMID:7684374; 2 more

GO term: lactoylglutathione lyase activity
Catalysis of the reaction: (R)-S-lactoylglutathione = glutathione + methylglyoxal.
Identifier: GO:0004462
Parent terms: is a carbon-sulfur lyase activity
